Organism: Homo sapiens
Source: ChEA3 tissue library, retina
Content: genes co-expressed with the factor in samples of this tissue

Co-expressed genes (300):
RTL8A, POM121, LDOC1, ATN1, POM121C, GSK3A, EPS15L1, MGRN1, SP2, CABLES2, RAB11B, RIPOR1, ATP6V0C, CAMTA2, SRCAP, TRAPPC1, OCEL1, ZNF444, SYVN1, TBC1D17, DCTN1, GPS2, EPB41L1, CLIP3, MARK4,
POLR2A, GORASP2, LHPP, PANX2, RNF208, CCDC92, RAB7A, INPP5J, PDE4A, PCIF1, TBC1D25, WIPF2, CHERP, UBALD1, RTL8C, ATP5F1D, IQSEC3, KCNAB2, PALM3, KCTD13, PRR14, PACS1, DUSP3, MTATP6P1, FBRS,
ATXN2L, MAP2K7, WBP2, F8A1, MRTFA, CTIF, SPATA2, SYN1, DYNLRB1, RAB3A, CTDNEP1, COX10, MYPOP, BICRA, MT-ND5, STX1B, TUBG2, DBNDD1, HAPLN4, TCEA2, HIPK4, NCDN, HNRNPUL1, UBE2M, ZNF580,
KDM6B, SOX12, MLLT1, BCAN, PRR12, PLBD2, RAB4B, MIR1199, NR1D1, DIRAS1, TESK1, ATP13A2, NUP214, PRAF2, RNASEK, FLOT2, CAMK2N2, FIZ1, INAFM1, APOL2, R3HDM2, SLC45A1, IDH3G, ZER1, GRIN1,
ANKRD13B, LGI3, PMM1, ATG13, SLC41A1, PTPN23, MT-CO2, CIZ1, ZBTB45, PPDPF, RPS15, SETD1B, HIVEP3, BRD4, ESS2, HCN2, ZNF385A, FAM117A, AL034550.1, PRRT1, VPS25, TMEM143, CC2D1A, CEND1, OTUD5,
SMIM29, AP3D1, ZNF592, BID, SCN1B, COX4I1, ZNF358, VAMP2, TLE5, ANKRD34A, STXBP1, PHF12, PELP1, ZNF777, VPS4A, NPRL3, TTC39A, ZNF574, DMWD, MRGPRE, SAP130, SCRT1, ZNF865, ACOT7, LYNX1,
CNOT3, MAP1LC3B, GNAO1, SEZ6L2, KCNC1, CYB561, SYNGR3, ZNF362, PRR36, CLEC2L, PNMA6A, GRINA, ANKRD24, MLST8, DUSP8, SLC25A23, EVI5L, CX3CL1, MT-ND6, ATP5PF, PSMC5, PPP1R11, PIGZ, NDUFB10, FSD1,
EPDR1, TBKBP1, NEFH, MT-ATP8, KLC2, ACHE, PMVK, MAPK7, CNTNAP1, ANKRD54, C6orf136, CPLX1, TERF2, ATP6V1F, SYT3, SLC35A4, CCDC124, WNK2, SULT4A1, PCGF2, MT-ND1, TFPT, CDIP1, CALM3, LSM12,
MANBAL, TMUB2, MED15, TMEM11, TMEM63C, NRSN2, HR, RARA, SETD1A, NAT16, JUND, DMAC2, SLC35H1, CHCHD10, PCSK1N, CRTC2, FNDC10, IQSEC1, RABAC1, SYCE3, LCMT1, RPL28, MARCHF2, FAM219A, UBL7,
BTBD2, ZSWIM4, R3HDM4, GGA3, NECAB3, SLC6A8, FBXL16, CDK5R2, AKAIN1, MBD6, PSMF1, CACNG2, GNG13, MAP1A, CDR1, VAC14, RAB11FIP3, TECR, GPR137, OTUB1, RP5-1121H13.1, KISS1R, UBE2E2, EGLN2, FAM222B,
ASPDH, SMARCA4, FAM193A, RABGGTA, U2AF1, TXN2, SCAMP4, SMDT1, PVALB, BCKDHA, RNF26, CCR10, SUPT6H, ZNF275, UQCR11, ATG9A, MADCAM1, DMTN, UBAP1, TUBG1, SRP68, HSPB6, MIEN1, RERE, KMT2B,
PEPD, ZNF467, GALNT9, CALY, GPI, ZNF768, RGS7BP, LRRC46, VAPB, GP1BB, SYN3, RNF187, ATP2B3, PCP4, NUDC, RAI1, HCFC1R1, TRPM2, GOT2, AP2A1, ATP6AP1, CARMIL2, MAPK8IP2, STUB1, ZNF653

Transcription factor: MNT (MAX network transcriptional repressor)
